# fastigial nucleus, right

Organism: Homo sapiens
Source: Harmonizome dataset Allen Brain Atlas Adult Human Brain Tissue Gene Expression Profiles
Set type: tissue
Association: gene-tissue associations by differential expression of gene across tissues
Measurement: gene expression by microarray

High expression (1643):
SLC6A10PB, HSPA1L, LOC401913, CDKN2A-AS1, SCML2, LCE3A, ZNF101, GPER1, RNF151, SLC36A3, SERPINB2, KRTAP5-1, DUSP9, SLC22A23, MAB21L3, NEK8, TUT1, GKN1, MIER2, SLAMF9, HCFC1, SIX5, GJA9, ESR1, LIME1,
KRT83, TRIOBP, GZMM, PCSK7, OR52W1, GH1, GGT1, HCN2, TRGV5, OR1S1, GLIS3-AS1, CIMIP7, SPATA25, LOC646513, TTC24, KCNG4, TAT, TFDP2, POLR2F, TLX1NB, TBC1D10B, ACAD10, GHRHR, CIMAP1A, SOS1,
SCAF1, H1-7, MIXL1, CASZ1, TAS2R50, POLR3D, LMOD2, C20orf181, HAS3, LOC100129434, TMEM72, SLC22A12, F2RL1, TPSG1, CCR9, LRRC63, PFN1, ATAD3C, GGTLC2, TMEM63B, ADRA2B, MUSTN1, ARHGEF37, FCMR, SDHCP2,
RNF222, GAPDHS, ZNF213, ZC3H10, EVA1B, BGN, ART5, CLRN2, MSTO1, OR10H5, ZSCAN2, C1orf174, MAPT-AS1, PCED1A, HASPIN, ALAS2, ADAMTS7P3, NUDT13, SLC35G1, RBMS2, KRTAP10-5, RBM8A, ATP4B, TEX101, FLT3LG,
KBTBD13, F7, NLRC3, TMEM37, IL26, TERT, KRTAP10-10, DKKL1, PICSAR, FGD1, TEDC1, SLC6A6, GSN, ADAM15, SLC5A10, CD4, SOS2, LRRC41, TMEM179, DND1, MROH6, LILRP2, RLN3, PHF12, IYD,
SPINK7, R3HDML, ZNF846, PHF7, C11ORF48, FCGR3B, KRTAP9-4, DPRX, CIMAP2, SYDE1, PTGER2, FAM3D, LOC728470, OR7E5P, LINC00626, C4BPA, FKBP6, IFI35, LOC440292, G0S2, P2RY4, KRTAP13-4, INO80B, LTBP2, SP6,
ERCC2, WDTC1, DEFB132, PRAM1, TFF1, FMNL3, PSMG2, TBX21, KLF2, HBM, DCD, CCIN, GPR150, OLIG2, ZNF324B, CTTN, NTF4, IGF2, KRTAP10-6, KRTAP23-1, KRTAP9-2, HAAO, BUD13, SPRR2E, LCN6,
C22orf46P, CCDC71, UBA3, BMP10, CBX3, MYADML, CDR1, TRIM63, DNAJB13, CLPS, PNPLA1, MEX3D, ESRP2, TMEM86B, UMOD, FBXL14, RSPH6A, EXOSC6, AGAP2-AS1, CASP8, SPINDOC, PRDM6, CYB5R5, RTF2, SSX2B,
GDNF, FLJ36848, SMAGP, TMEM88, EP400P1, CAVIN1, PRB3, PTPN6, TMEM151A, HAGLR, INKA1, WT1-AS, FAM90A27P, TNFRSF21, SPHK1, NCF1, CCRL2, BCDIN3D, ZFP62, R3HDM2, OR2W3, CNFN, MTA2, KLK12, HAND2,
ALPP, FOXC2, CDKN1A, SLC27A1, POLR2J2, SGCB, NDUFV3, TRAPPC14, OR5F1, UBOX5, PRSS21, GNAZ, PP14571, ADAM33, DDX19A, PLIN4, TBC1D27P, IFNL2, FAM186B, FSCN2, IGFLR1, BAX, CSPG4, C21orf58, MDFI,
GYPC, FEN1, MOGAT3, PGAP2, EIF5A, TRIM38, TAF5L, UCN2, MECP2, GPR3, DEFB124, NMRAL1, CEP170P1, ABCA9, OR2M1P, BMS1P4, CDK3, LILRB5, IL36R, CTBP1-DT, DNAJC7, NDST1, H2BC3, ATXN1L, TCF23,
FCER2, TBATA, SERF2, HMGCS2, SNX24, LINC01002, KRT71, DGKQ, KLHL6, ATOSB, MEF2D, LINC03042, KRT81, LURAP1, CHST11, NFKB2, PAX9, SBK2, ARHGEF1, DCAF4L2, BHLHA15, GK5, MYH9, FAM124A, PEAR1,
TMEM277P, SH2D3A, KRTAP20-1, MYO15B, TAF1L, TZMP1, MAGEA12, ASAH2, TLX1, TMEM258, LOC729887, ERVV-1, C22orf15, DLX3, RAB8A, C6orf132, ANP32D, SPNS2, HLA-DOB, KIF26A, KISS1, OR6M1, IGSF9, ZNF672, CLDN19,
LAMTOR4, ZNF572, OTUD7B, COL6A6, GPX5, ARHGAP27, RANBP17, NUTM2D, SLC39A7, LTB4R2, PFN1P2, CD3G, GJA4, RAB1B, VCY, ASB16-AS1, SERHL2, TNFRSF13C, FAM180A, PNN, EMC8, CILP2, KRT13, UPK2, LILRA6,
LRRC32, ANKRD40CL, PYY2, GMNC, KCND1, CDK10, MNX1-AS1, DAZAP2, DACT3, CTDP1, ARMC5, PMEL, TP53, PDCD1, TRIM40, DUSP15, GRPEL1, NKX2-3, OR8H2, TBL3, OTUD6A, KLK2, MYOG, GJB7, PES1,
CSAG1, KRTAP5-7, C2CD4A, MCM9, NFAM1, PLA2G7, SLC25A30, GPR119, CSH1, IL18BP, ARHGAP45, NACC2, ZNF367, POM121C, OR10G2, GLIS2, SFTPC, ARID5A, KRT3, MMRN2, SLC5A4, PRM3, OR2B11, DCN, SLC9B1,
RNASE13, GPS2, KRTAP8-1, HS3ST3A1, LOC644422, SPEM2, DUSP22, KLK14, CPTP, SIGLEC5, USP17L25, ATP5ME, BLOC1S1, SLC5A2, NLRP9, MAMSTR, POLD4, ACP5, PRDM7, CTTNBP2NL, NCCRP1, H6PD, HSDL2-AS1, RNPS1P1, ALG13,
CALML5, TYMP, TJP3, OR6C74, FOXN1, OR11A1, SPRR2C, ROMO1, OGDH, CYP2W1, TEX44, KRTAP9-8, OR4F3, CLDN14, LRIG2, ZNF157, PATL2, LAT2, AJM1, RASSF10, CYP7A1, ADAMTS14, CCDC69, PRSS58, ACTRT2,
OR3A3, SAR1B, GSTCD, PLA2G2D, TRPM6, ACP3, SMCR5, ZNF271P, SLED1, DBF4B, ZSWIM8, PHAF1, ANAPC1, EPB41L2, MAFA, MAN2B1, MTMR9LP, NIPA1, NKX2-6, NLGN3, FOXS1, PROSER2, PTPRCAP, PABIR2, WFDC8,
SRP54, MSLN, KRTAP10-12, SLC13A3, TRIM29, COL6A3, TMEM184B, LCNL1, TACSTD2, MGAT5, FCER1G, NSUN4, FBXL19, CNGB1, ZDHHC20, NXPE3, SLC22A15, LINC00938, OR2T27, SLC19A1, LMCD1, EOLA2-DT, LOC100289290, CCDC167, MAGEA5P,
MFAP4, PRORP, TSR1, CRYBB3, BTBD18, LOC441528, LDHAL6A, LITATS1, POLR2J, DCTN5, PPBP, LTA, FMNL2, APBB2, HSPC081, GFRAL, BCL6B, SCTR, PGAP4, PLXNB3, MUC4, WDR81, SLC35G5, INSL3, RAB20,
PEX1, MTRR, C6orf15, EMC6, TTLL2, ZNF570, HYPK, GSTA1, TMEM255B, SVOPL, TPTEP1, MAFK, SLFN12, LGALS3BP, C11orf42, ALOX12B, DOCK6, LOC100128843, LINC02908, SNAI1, FFAR1, BEST4, COLEC10, LOC100132062, H2AC7,
PCDHB13, ZDHHC8, ROPN1B, RIPPLY1, UBL4A, DISC1, TAS1R1, LCE1D, F11, FKBPL, PRKCSH, ZSWIM4, BOLA3, KRTAP21-1, MRPL19, TMEM119, PEX10, HDAC7, TAPBPL, RETNLB, KCNQ1DN, UBE2G1, FAM201A, EIF5AL1, C19orf25,
VPS9D1, SFRP5, CIMAP1B, FMO5, MOS, CCL21, VPREB3, RASL10B, VCF1, H2BC17, ADGRF5P2, IFT52, RNF126, PAX4, RAC3, LENG8, FAM167B, OR2H1, NCKAP5L, FGFR4, TEN1, PPP1R27, CLEC12A, NCAPH, ABCC6,
PGBDF, LGALS7B, DUSP8P1, HMOX1, TMEM239, BCAM, HUS1B, COX4I2, MRM1, IRF8, KIF13A, SOX8, SEC14L5, SAMD8, ATXN2, ZBTB26, SPATA2L, FAM47C, LGALS7, IKBKG, UNC5C, DHH, ZNRF2, CLEC17A, TRIM10,
CMKLR1, DMRTA1, OR8S1, TMEM167A, RPL34-DT, NFE2L3, CABP5, NCF4, PKP4, ZNF691, KRTAP5-3, TTLL8, MVB12B, CDC14C, LOC646938, ADM5, ZNF703, LENEP, TNFAIP8, SCGB1A1, AQP7P1, PRR23A, MYBL2, S100A11, GPR157,
ZNF805, ASB16, CRIP1, AMBN, CENPB, SRARP, MMP19, NOTCH4, USP30-AS1, APOA1, GZMB, CD3D, TM6SF2, FOXD3, OSBPL7, ALPG, FOXI1, ADAMTSL5, GML, FRMD1, RNF44, NOC4L, MIR205HG, ZBTB7C-AS2, SLC12A9,
ZNF775, PLSCR3, ACTG1P4, HOXC11, ZDHHC1, MRGPRX4, LOC284648, INTS1, OR52N2, MGAT1, PICALM, APOL5, LGI3, TMSB4XP8, RITA1, NDUFA1, APOD, FITM1, ZNF592, OR5L2, CLEC2B, INSL4, HHAT, NDOR1, IVL,
PPDPF, DNM1P46, UBE2J1, GIPR, AKT1S1, RAB9A, PDGFRA, HSD17B4, ANAPC13, NHERF2, ZNF383, C9orf163, SLC23A3, JPH2, GPSM3, DOCK9, DTD2, GGTLC1, COPS5, TREX2, SNX1, KLF4, PLEKHN1, NIBAN1, RELB,
ETFB, ZNF181, ADAMTSL4, TLX2, GPR156, KRTAP10-8, MIR646HG, SAA2, DCDC2B, SPN, SLC25A45, LGALS14, KRTAP19-8, TMEM175, TSPY1, ACP4, FAM215A, OR9A2, OR4P4, ASAH1, CCDC15, RP1L1, TTLL3, ZNF146, KPNA1,
PRR25, FUT8-AS1, DPY19L2P3, ZMYND15, IL17REL, ZNF808, CRB2, PDCL3, PLEKHA8P1, OR3A1, BMP7, DCST2, SCLY, KLK9, TMEM82, DMWD, RARA, ADGRG5, MNMIP1, OR6C65, LY6G5C, LILRA1, LOC339059, AGPAT4, HMHB1,
RAET1K, ITGA5, HAPLN2, EVPLL, IZUMO4, CASKIN2, CXCL6, AQP2, CDK18, GDF11, IDO1, TMEM151B, DPM3, TRIM21, KLHL29, CSF1R, SLC46A1, CDKAL1, TEK, CSNK1D, LOC401021, RAB42, FLJ23867, GUCA2A, HERPUD1,
KRTAP6-2, GZMH, PRR20A, UFSP1, SOBP, CDH3, POM121L4P, CLDND2, C19orf53, EOLA1-DT, LINC00632, GLI4, AAMDC, ASMTL-AS1, PEX16, CD8B, UBE2DNL, WFDC10B, TMEM59, PPY2P, NKX3-1, C12orf75, CDK5R2, FOXQ1, IAPP,
FTMT, CADM4, CASKIN1, NPSA, ARFRP1, PIP, ECE1, LHX3, ZFYVE1, REXO4, RMC1, FAM168A, KRTAP12-3, FGFBP2, CACFD1, FBLN2, RFX2, MRPS14, FKBP10, ASF1B, LOC389033, MST1R, UVSSA, ACSL1, COA5,
BCAS1, CNDP2, LOC100131582, ASCL5, ULBP1, IFNL3, EXOC6B, FUNDC1, ZNF593, CDA, AGER, FAM138F, CYP2B6, HDAC2, STRA6, GAS8-AS1, MORC1, LZIC, PTGES2-DT, PLAC4, NES, CANT1, PPY, ATP11A, ALKAL1,
TOP1P2, TMEM87B, PHF10, MON1B, MISP, UPF2, BTG2, LINC01126, LCE6A, GOLGA8IP, JADE3, IGKV1D-8, PRSS50, MNDA, TMEM217, FCGR2B, FBXW8, ZFAND3, VSIG10L, LOC100130691, KRTAP10-9, TEAD3, SCN4A, OR10V1, PADI2,
FGF3, PCP2, RASIP1, PRDM11, USP29, REXO1, SNX29, ZNF341, ZFP36L1, ATPAF1, TRAF4, THBS1, DOCK5, BLZF1, FBLIM1, TNNI1, GALK2, SMOC1, ARHGAP23, LDB3, ILRUN, OGFR, HBA2, SYNJ2, SLC5A11,
PGBD2, MRGPRD, MCHR2-AS1, LYPD3, LOC113230, ZFP36, LRRC4B, FNTB, STC2, FAM219A, FUT6, ARID1B, APOLD1, NKX6-3, REM2, SLC43A1, FEZ1, LCE3E, PMS2P1, PECAM1, MRPL55, TOMM6, TSACC, COL18A1, TEX2,
SCGB2A2, ACKR4, FCGRT, CCDC159, VSIR, TSPO, LAMP1, LOC652276, LINC01191, VAMP8, TMEM179B, RAB11B, RARG, THBD, ELOVL6, LOC400099, ITCH, SERPINA6, CAV2, NEDD9, ASCC2, SWAP70, TCF15, CACNG4, FAM201B,
MIP, LINC00608, SCARF1, SKP2, CAPG, FMOD, GAS2, SMIM22, PPP1R10, RBMY1A1, FLJ37035, EHMT1, TBX6, USP6NL, IP6K3, CCNB3, MYBPC3, SNX29P2, FAM174C, APOL1, TLNRD1, PLA2G12A, MYH14, DEFB118, MATN4,
CNR2, CFAP161, URAD, VWA5B1, SPHK2, MAFG-AS1, ZNF707, PPP4R2, PAX1, KRTAP12-4, PIEZO2, RGPD8, ABHD11, HMX2, CDX1, SMR3A, RNF20, RAD51, MAPK8, AURKB, ERF, CTIF, C11orf16, SLC6A10P, CYP26C1,
SNRPD2, SLC6A3, CPOX, STX8, ANLN, MCL1, LY86, ARLN, KIF23, MTNR1A, HNF1A-AS1, TMEM278, S100A9, ETV3, SYCE1L, XCR1, FHL5, MED7, XRCC3, GGN, IL10RA, POLR2C, CRB3, LOC100129455, SYNE3,
BSND, ANO2, CCDC61, CD53, SLC11A2, H2BC6, MRPS35, ALDH3A1, VENTX, NAGLU, TAS2R39, CNGA1, ATP6V0A4, NYX, AURKA, TCL6, LHX8, C1QB, SSTR3, MICALL1, FOXL2, PDZD8, OR10H2, CDC42EP2, HIGD1B,
OR52N4, UQCR11, SMAD6, BACE2, ZSCAN20, PLPP7, C19orf38, SHISA7, DPF2, SSTR4, KRTAP5-2, HSBP1L1, GAL3ST3, LOC100131785, ACBD4, UGT8, NLRP4, IRAK2, CCER2, MIOX, RSRP1, SIK1, TARM1, CYSLTR1, PTDSS2,
DNAJC27, IL12RB1, ZNF624, CCNG1, GAB4, FXR1, OR2T5, FIMP1, HSPA1B, CTAGE11P, HSPA1A, LRRFIP2, SP3, RAB38, NDUFB2-AS1, ADARB2-AS1, GTPBP4, NAPSB, ASIC3, ZNF565, FABP4, ANKRD40, COL16A1, CYP4F8, PPP1R16B,
LOC390760, CRLF2, WDFY4, PIGC, TSPAN10, CD2, RBBP9, MYRF-AS1, SP7, PPP2R3A, CCAR2, ATL3, NCKAP5, DENND4B, TCIRG1, TREML1, RHBDD3, ADA2, FRG2C, BPIFB3, SPRYD4, LINC01001, CPSF1, P4HA1, DNAH17,
ADAMTS10, MUC3A, XPOT, PSMC5, ZFP41, TNS1, KLK6, FAM13C, FNIP1, BIN3-IT1, A1BG, SCGB1C1, F2R, TIMM8A, TJAP1, KCNK7, NDUFB10, DKK4, H2BC13, KSR1, CEACAM19, ADAM7, SDC1, AMIGO3, B3GAT1-DT,
GHRL, DUSP1, MTMR2, GPR15LG, CDC50B, IGLON5, HRC, TULP2, MSL1, EPAS1, TLR10, ZKSCAN1, TNFRSF10A, C16orf78, PPIF, MAP3K11, SHANK2-AS3, CYP1B1, LPIN3, TMEM191B, FBN3, GALR3, LINC01061, SIM2, ERBB2,
PTPN22, HIP1, OGN, NICOL1, NMBR, EIF4EBP1, FOXD4L3, SRGN, NDUFA3, INTS14, GMFG, RAD51C, ABL1, LGALS9C, SEMG2, NME4, FOXA3, CEBPA, AMN, MDM2, H1-9P, MBP, GM2A, TYROBP, H2BC7,
FBXL13, TRIP12, KRTAP17-1, BST1, KCNJ14, FLJ38668, PCGF2, MAP7, BARX1, LEMD2, MANEAL, KRTAP4-12, RABEP1, TAAR5, AP3B1, PHGR1, FFAR3, KCNJ4, SPI1, AZU1, SH2D2A, SLC16A1, DPYD, LOC100272217, FOS,
CLDN15, ZNF814, NKX1-2, GPHA2, SLC25A19, CNTNAP4, CCDC86, TACC3, NKX2-2, AAK1, FKBP4, HBD, GGT8P, MIB2, LOC100418883, MIR1-1HG, ORC2, SLC34A3, AKAP10, ECHDC1, CTF1, FAM161B, ZNF189, SPATA6, ANO7,
SERPINB9, AFAP1, ADIG, ERMP1, CASP16P, GPR25, KRTCAP2, ENTPD5, SCNN1B, PSPH, TAF8, FLT4, NDUFS7, ZNF263, CXCL3, ARHGAP21, EXOC3L1, MBD3L3, CHST13, GPR17, ENDOG, FZD10, ABHD4, CLIC3, NCF1C,
KRTAP22-1, SP110, S1PR2, KRTAP2-4, ASCL1, OR7E24, PCNP, WIPF1, CRMA, ANKRD52, FGR, HOXC12, DNAJB1, TIMCCP1, RASSF2, SLC35B2, NKX6-1, FBN1, THEMIS2, C19orf18, SDHC, SS18, LOC401176, PPP1R3G, ZNF687,
HINT2, MYL9, FAR1, H2BC9, LCE2D, POLM, LOC145783, DFFA, RTL4, SLC45A3, KCNQ1OT1, TMEM14B, IL2RB, CTNNA1, PRR5L, H2AC15, FBXO24, LMAN1L, ENPP4, ITGAL, SLC48A1, MT1B, BTNL9, KAAG1, C3,
BBX, SHROOM4, MACC1, SOWAHD, FAM110D, YARS1, KDELR1, EVPL, ALG9, C20orf141, CCDC50, OR4K2, SPRTN, ADORA3, C20orf173, MYO18A, TCP11L2, C12orf76, RNF121, FOLR2, PRMT3, LTB, PEX5L, CFAP97D1, CDC42EP1,
CEBPE, LOC100130856, ZBTB37, FLT1, FLNC, ITIH5, CCDC78, DMRTA2, HMX3, FGFR2, AJAP1, LOC644762, MYO1D, RPP38-DT, PSMC2, INTS15, FGFBP1, BOK, NAPA, LOC100268168, ODAPH, ABCA8, LBX2, COX7B, PTPRH,
PPID, CNDP1, KLF1, CD300C, PRR4, GTPBP3, MPC1, TBKBP1, MOGS, PPAN-P2RY11, COPS2, APCDD1L, SORT1, PITX3, SPNS3, POFUT4, METTL2A, S100A14, FAM222B, GJB3, CTRC, FBLN1, ALS2CL, LRRC72, ST6GALNAC3,
LRRC8C, KRT6C, SLC2A9, ZFPM1, SLC52A3, LOXHD1, STARD8, FCGR1A, TBC1D17, ZBTB9, ATP1A2, MAGEB16, ANKRD44, PODXL, SERPINH1, PRRG2, SPACDR, ZNF717, LOC646890, OR2AG2, KCNJ15, RHOB, F2RL3, PPP1R14A, CGAS,
ENTPD7, UNC13D, DNAAF3, TNK2, PLOD3, OLR1, PRICKLE4, TMEM140, ZBTB47, RANBP6, KNOP1, MT1F, TDRD10, H4C6, C5orf58, ABHD16B, CTSG, SLC6A18, AGXT, LINC02875, DIO3OS, MARCKSL1, KPNA3, CLEC9A, AGBL2,
CD300LB, ANKRD2, MYOZ3, MYBL1, GNS, ZNF731P, ITGA8, RDX, CLPSL1, PTCRA, H2AB2, KYNU, LOC284926, UBE4B, RBM28, ECT2, OR6W1P, KIR3DL1, CXCL1, MYRF, TBC1D12, SLC25A53, MRPL47, DPT, SOD3,
ACTL9, CEBPG, GHRLOS, CYB5R3, TSSK3, CSF3R, LRIT1, PARP10, TGFBR3, STAMBP, MINDY3, OSBPL9, FOXD1, CHADL, GBP4, LIN28A, AMZ1, C1orf210, FXYD4, FN3K, LPO, ZC3H8, MED26, EML2, CFD,
CCDC70, GIMAP6, ABCC1, OR2T4, LOC389199, CCL22, TFEC, FIBCD1, ALDH1B1, PTP4A3, TTC1, PROP1, CTTNBP2, DENND11, MROH5, RAB30, OR2A2, GSX1, FBH1, SERINC4, PLD1, FYB1, GAB2, FCGBP, UBE4A,
LOC100288788, CD74, SLFN11, GPR37L1, NQO2, OR8G2P, MTUS1, TMEFF1, LOC199882, SMTNL1, TAS2R41, VAMP5, MAP6D1, EMILIN3, ZNF2, HNRNPL, KIFC3, PTMA, TMEM174, FGF10, IL9R, EIF3B, PLCXD2, GRIN2D, SH3BP2,
DDX3Y, TMPRSS12, NOL6, SLC37A4, IDH3A, PREX1, ZNF35, SSH2, FOXI3, HDGF, AIF1L, NXF3, ANGEL1, TRAF3IP3, TMX2, OPN4, LOC100132249, DHCR24, LAMTOR1, PIP4K2A, GFM2, NOSTRIN, HCST, ZNF708, MFN1,
COMMD1, PHTF2, CXCL12, FBXL9P, CENPBD1P, ADAM29, IFT20, RAB7A, SCRT2, NKAP, SHTN1, TMEM131, FERMT1, TEX56P, MEGF6, PHOSPHO1, RNASEH2C, ENPP2, COL10A1, CSF1, OR2Y1, BAMBI, SUCLA2, EHD4, DLL1,
TMEM95, CST5, ADGRF5P1, BCORP1, GATM, SHB, GPAT2, AK1, GLMP, LIPE, TEX38, FRYL, AZGP1, LBX2-AS1, KCNV2, MYADML2, CYP11A1, CCSER2
